# determination of intestine left/right asymmetry (GO:0071908)

Organism: Homo sapiens
Source: miEAA, GO Annotations indirect mature

microRNAs (41):
- hsa-miR-8073
- hsa-miR-6724-5p
- hsa-miR-3925-5p
- hsa-miR-4755-3p
- hsa-miR-3121-5p
- hsa-miR-221-5p
- hsa-miR-3117-5p
- hsa-miR-6773-5p
- hsa-miR-6848-3p
- hsa-miR-514a-3p
- hsa-miR-5695
- hsa-miR-6843-3p
- hsa-miR-3176
- hsa-miR-4781-3p
- hsa-miR-3927-3p
- hsa-miR-6832-5p
- hsa-miR-3663-5p
- hsa-miR-6831-5p
- hsa-miR-4640-5p
- hsa-miR-3123
- hsa-miR-192-5p
- hsa-miR-3124-3p
- hsa-miR-215-5p
- hsa-miR-519e-5p
- hsa-miR-3187-3p
- hsa-miR-6744-3p
- hsa-miR-515-5p
- hsa-miR-3922-3p
- hsa-miR-4701-5p
- hsa-miR-6757-3p
- hsa-miR-6508-3p
- hsa-miR-548s
- hsa-miR-6878-3p
- hsa-miR-4757-5p
- hsa-miR-519d-5p
- hsa-miR-514b-3p
- hsa-miR-588
- hsa-miR-4451
- hsa-miR-4435
- hsa-miR-6131
- hsa-miR-4726-5p
